Disease: familial temporal lobe epilepsy 5
Species: Homo sapiens
Database: Alliance of Genome Resources disease annotations
Description: A temporal lobe epilepsy that has material basis in heterozygous mutation in the CPA6 gene on chromosome 8q13.
Identifier: DOID:0060752
Synonyms: ETL5
Parent terms: is a autosomal dominant disease; is a autosomal recessive disease; is a temporal lobe epilepsy
Evidence codes: IAGP association of genotype and phenotype

Associated genes (1):
- CPA6 (carboxypeptidase A6): implicated, IAGP
